GO term: positive regulation of reproductive process
Species: Mus musculus
Database: Gene Ontology annotations
Description: Any process that activates or increases the frequency, rate or extent of reproductive process.
Identifier: GO:2000243
Parent terms: is a positive regulation of biological process; is a regulation of reproductive process
Regulates: positively regulates reproductive process
Child terms with annotated genes: positive regulation of meiotic cell cycle (33); positive regulation of ovulation (2); positive regulation of oocyte development (3); positive regulation of penile erection (9); prostate induction (1); positive regulation of epithelial cell proliferation involved in prostate gland development (3); positive regulation of oocyte maturation (3); positive regulation of trophoblast cell migration (7); positive regulation of flagellated sperm motility (17); positive regulation of male mating behavior (2); positive regulation of sperm capacitation (2); positive regulation of meiotic DNA double-strand break formation (1); positive regulation of establishment of Sertoli cell barrier (2); positive regulation of synaptonemal complex assembly (1); positive regulation of meiotic chromosome separation (1); positive regulation of fertilization (6); positive regulation of gonad development (13); positive regulation of male germ cell proliferation (3); positive regulation of acrosome reaction (10); positive regulation of acrosomal vesicle exocytosis (2); positive regulation of antral ovarian follicle growth (2)
Aspect: biological process
Evidence codes: IEA electronic annotation

Genes annotated directly: involved in, IEA (4):
Prss58 Ar Prss59 Prss37

Further genes annotated to more specific terms (104):
- Shh (sonic hedgehog signaling molecule)
- Eif4g3 (eukaryotic translation initiation factor 4 gamma, 3)
- Ago2 (argonaute RISC catalytic subunit 2)
- Redic1 (regulator of DNA class I crossover intermediates 1)
- Cfap69 (cilia and flagella associated protein 69)
- Sry (sex determining region of Chr Y)
- Ovol1 (ovo like zinc finger 1)
- Tac4 (tachykinin 4)
- P2ry1 (purinergic receptor P2Y, G-protein coupled 1)
- Rnase9 (ribonuclease, RNase A family, 9 (non-active))
- Cftr (CF transmembrane conductance regulator)
- Rad51ap1 (RAD51 associated protein 1)
- Prdm14 (PR domain containing 14)
- Drd4 (dopamine receptor D4)
- Fbxo5 (F-box protein 5)
- Vip (vasoactive intestinal polypeptide)
- Defb1 (defensin beta 1)
- Inhbb (inhibin beta-B)
- Camk2b (calcium/calmodulin-dependent protein kinase II, beta)
- Meiosin (meiosis initiator)
- Dazl (deleted in azoospermia-like)
- Cib1 (calcium and integrin binding 1)
- Igf1r (insulin-like growth factor I receptor)
- Ankrd31 (ankyrin repeat domain 31)
- Ccr6 (C-C motif chemokine receptor 6)
- Inhba (inhibin beta-A)
- Stra8 (stimulated by retinoic acid gene 8)
- Zp3 (zona pellucida glycoprotein 3)
- Il18 (interleukin 18)
- Pla2g10 (phospholipase A2, group X)
- Fam170b (family with sequence similarity 170, member B)
- Adam7 (a disintegrin and metallopeptidase domain 7)
- Cyp51 (cytochrome P450, family 51)
- Msx2 (msh homeobox 2)
- Eif2s3y (eukaryotic translation initiation factor 2, subunit 3, structural gene Y-linked)
- Hyal3 (hyaluronoglucosaminidase 3)
- Insr (insulin receptor)
- Apela (apelin receptor early endogenous ligand)
- P2ry2 (purinergic receptor P2Y, G-protein coupled 2)
- Ednrb (endothelin receptor type B)
- Dhx37 (DEAH-box helicase 37)
- Smurf2 (SMAD specific E3 ubiquitin protein ligase 2)
- Nr5a1 (nuclear receptor subfamily 5, group A, member 1)
- Cdc25c (cell division cycle 25C)
- Plcb1 (phospholipase C, beta 1)
- Oxtr (oxytocin receptor)
- Sema3a (sema domain, immunoglobulin domain (Ig), short basic domain, secreted, (semaphorin) 3A)
- Runx1 (runt related transcription factor 1)
- Mfn2 (mitofusin 2)
- Tmprss12 (transmembrane (C-terminal) protease, serine 12)
- Mapk15 (mitogen-activated protein kinase 15)
- Plb1 (phospholipase B1)
- Wnt5a (WNT family member 5A)
- Retn (resistin)
- Ube2b (ubiquitin-conjugating enzyme E2B)
- Ythdc2 (YTH domain containing 2)
- Sirt2 (sirtuin 2)
- Rbm46 (RNA binding motif protein 46)
- Tacr2 (tachykinin receptor 2)
- Tac2 (tachykinin 2)
- Tacr3 (tachykinin receptor 3)
- Lfng (LFNG O-fucosylpeptide 3-beta-N-acetylglucosaminyltransferase)
- Park7 (Parkinson disease (autosomal recessive, early onset) 7)
- Hdac2 (histone deacetylase 2)
- Meioc (meiosis specific with coiled-coil domain)
- Hdac4 (histone deacetylase 4)
- Cited2 (Cbp/p300-interacting transactivator, with Glu/Asp-rich carboxy-terminal domain, 2)
- Piwil2 (piwi-like RNA-mediated gene silencing 2)
- Bnc1 (basonuclin zinc finger protein 1)
- Rnase10 (ribonuclease, RNase A family, 10 (non-active))
- Npr2 (natriuretic peptide receptor 2)
- Cacna1h (calcium channel, voltage-dependent, T type, alpha 1H subunit)
- Irgc (immunity related GTPase cinema)
- Oxt (oxytocin)
- Prdm9 (PR domain containing 9)
- Lhfpl2 (lipoma HMGIC fusion partner-like 2)
- Wnt4 (WNT family member 4)
- Ptger4 (prostaglandin E receptor 4 (subtype EP4))
- Ccdc87 (coiled-coil domain containing 87)
- Aurka (aurora kinase A)
- Dmrt1 (doublesex and mab-3 related transcription factor 1)
- Pde3a (phosphodiesterase 3A, cGMP inhibited)
- Pde5a (phosphodiesterase 5A, cGMP-specific)
- Sox9 (SRY (sex determining region Y)-box 9)
- Ctnnb1 (catenin beta 1)
- Glra1 (glycine receptor, alpha 1 subunit)
- Iqcf1 (IQ motif containing F1)
- Syde1 (synapse defective 1, Rho GTPase, homolog 1 (C. elegans))
- Src (src proto-oncogene, non-receptor tyrosine kinase)
- Vegfa (vascular endothelial growth factor A)
- Ooep (oocyte expressed protein)
- Spinkl (serine protease inhibitor, Kazal type-like)
- Or4m1 (olfactory receptor family 4 subfamily M member 1)
- Cdc25a (cell division cycle 25A)
- Gja1 (gap junction protein, alpha 1)
- Cdc25b (cell division cycle 25B)
- Msx1 (msh homeobox 1)
- C1qbp (complement component 1, q subcomponent binding protein)
- Tacr1 (tachykinin receptor 1)
- Wt1 (WT1 transcription factor)
- Acvr1b (activin A receptor, type 1B)
- Tac1 (tachykinin 1)
- Npm2 (nucleophosmin/nucleoplasmin 2)
- Zfpm2 (zinc finger protein, multitype 2)
